# laminin-221 trimer

Organism: Mus musculus
Source: Gene Ontology annotations
Aspect: cellular component
Evidence codes: IEA electronic annotation; TAS traceable author statement

A laminin complex composed of alpha2, beta2 and gamma1 polypeptide chains.

Genes annotated directly (3):
- Lama2 (laminin, alpha 2): part of, TAS PMID:21421915; IEA
- Lamb2 (laminin, beta 2): part of, TAS PMID:21421915; IEA
- Lamc1 (laminin, gamma 1): part of, TAS PMID:21421915; IEA

Identifier: GO:0005609
Synonyms: laminin-221 complex; laminin-4 complex
Parent terms: is a laminin trimer
